Isodicentric Chromosome 15 Syndrome
Homo sapiens, DisGeNET, all sources

UMLS: C3711376
Class: Disease or Syndrome

Score 0.3 or more (3):
GABRB3, GABRA5, GABRG3

Score below 0.1, mostly text-mined (36):
- TYRP1 (tyrosinase related protein 1)
- TBPL1 (TATA-box binding protein like 1)
- ADD2 (adducin 2)
- CENPB (centromere protein B)
- DMD (dystrophin)
- DMRT1 (doublesex and mab-3 related transcription factor 1)
- ETV6 (ETS variant transcription factor 6)
- SLC29A2 (solute carrier family 29 member 2)
- HTC2 (hypertrichosis 2 (generalized, congenital))
- MSH3 (mutS homolog 3)
- MYCN (MYCN proto-oncogene, bHLH transcription factor)
- NEFM (neurofilament medium chain)
- PLP1 (proteolipid protein 1)
- PRNP (prion protein (Kanno blood group))
- RRAS (RAS related)
- SETMAR (SET and mariner transposase domain methyltransferase)
- SNRPN (small nuclear ribonucleoprotein polypeptide N)
- TPT1 (tumor protein, translationally-controlled 1)
- UBE3A (ubiquitin protein ligase E3A)
- CDK5R1 (cyclin dependent kinase 5 regulatory subunit 1)
- IL33R (interleukin 33 receptor)
- DLGAP2 (DLG associated protein 2)
- COPS2 (COP9 signalosome subunit 2)
- EDIL3 (EGF like and discoidin domains 3)
- PTGES3 (prostaglandin E synthase 3)
- ZMYND11 (zinc finger MYND-type containing 11)
- TMED10 (transmembrane p24 trafficking protein 10)
- PEG10 (paternally expressed 10)
- IGHV1-12 (immunoglobulin heavy variable 1-12 (pseudogene))
- PRDM9 (PR/SET domain 9)
- DMRT3 (doublesex and mab-3 related transcription factor 3)
- MCPH1 (microcephalin 1)
- CDT1 (chromatin licensing and DNA replication factor 1)
- TMED10P1 (transmembrane p24 trafficking protein 10 pseudogene 1)
- RTL1 (retrotransposon Gag like 1)
- H3P17 (H3 histone pseudogene 17)
